Transcription factor: GRHL2 (grainyhead like transcription factor 2)
Organism: Homo sapiens
Source: TFLink, small- and large-scale evidence (part 2 of 3)

Targets, continued:
GLUL, GLYATL1, GLYATL2, GLYCTK, GLYR1, GM2A, GMDS, GMEB1, GMEB2, GMFB, GMFG, GMNC, GMNN, GMPPA, GMPPB, GMPR, GMPR2, GMPS, GNA11, GNA12, GNA13, GNA15, GNAI1, GNAI2, GNAI3,
GNAL, GNAQ, GNAS, GNAT2, GNB1L, GNB2, GNB4, GNG3, GNG4, GNG5, GNG8, GNGT1, GNGT2, GNL1, GNL3, GNMT, GNPAT, GNPDA1, GNPNAT1, GNPTAB, GNS, GOLGA1, GOLGA3, GOLGA4, GOLGA5,
GOLGA7B, GOLGB1, GOLIM4, GOLM1, GOLM2, GOLPH3, GOLPH3L, GOLT1B, GON4L, GON7, GORAB, GORASP1, GORASP2, GOSR2, GOT1, GOT2, GPAA1, GPALPP1, GPAM, GPAT3, GPAT4, GPATCH11, GPATCH2, GPATCH3, GPBAR1,
GPBP1, GPBP1L1, GPC1, GPC4, GPC6, GPCPD1, GPD1, GPD1L, GPER1, GPHN, GPHRA, GPHRB, GPI, GPM6B, GPN1, GPN3, GPNMB, GPR107, GPR108, GPR132, GPR137, GPR141, GPR143, GPR146, GPR148,
GPR153, GPR155, GPR156, GPR157, GPR158, GPR15LG, GPR160, GPR161, GPR180, GPR183, GPR19, GPR21, GPR22, GPR35, GPR37, GPR39, GPR55, GPR78, GPR87, GPRC5A, GPRC5C, GPRC5D, GPRIN1, GPRIN2, GPSM2,
GPSM3, GPT2, GPX1, GPX2, GPX4, GPX8, GRAMD1A, GRAMD1B, GRAMD1C, GRAMD2A, GRAMD2B, GRAMD4, GRB14, GRB2, GRB7, GREB1, GREP1, GRHL1, GRHL2, GRHL3, GRHPR, GRIA4, GRID2, GRIFIN, GRIK2,
GRIK5, GRIN1, GRIN2A, GRIP2, GRK2, GRK4, GRM4, GRM8, GRPEL1, GRPEL2, GRSF1, GRXCR2, GSAP, GSC, GSDMC, GSDMD, GSE1, GSG1L2, GSK3A, GSK3B, GSN, GSPT1, GSR, GSS, GSTA4,
GSTA5, GSTCD, GSTO2, GSTP1, GSTZ1, GTF2A1, GTF2E1, GTF2E2, GTF2F2, GTF2H2C, GTF2H3, GTF2H4, GTF2H5, GTF2I, GTF3A, GTF3C1, GTF3C2, GTF3C3, GTF3C4, GTPBP1, GTPBP2, GTPBP3, GTPBP6, GTPBP8, GTSE1,
GUCA2A, GUCD1, GUCY1A1, GUCY1A2, GUF1, GUK1, GULP1, GUSB, GVQW3, GXYLT1, GXYLT2, GYG1, GYS1, GZF1, GZMA, H1-5, H2AC11, H2AC20, H2AC21, H2AC25, H2AC4, H2AX, H2AZ1, H2AZ2, H2BC13,
H2BC15, H2BC17, H2BC18, H2BC21, H2BC26, H2BC3, H2BC4, H2BC5, H3-3A, H3C1, H4C1, HABP2, HABP4, HACD1, HACD2, HACD3, HACE1, HACL1, HACL2, HADH, HADHA, HADHB, HAGH, HAGHL, HAL,
HAMP, HAPLN1, HAPSTR1, HARBI1, HARS1, HARS2, HAS2, HASPIN, HAUS2, HAUS4, HAUS6, HAUS8, HAX1, HBA1, HBEGF, HBP1, HBS1L, HCAR1, HCAR2, HCFC1, HCFC1R1, HCFC2, HCN1, HCN3, HCN4,
HDAC10, HDAC11, HDAC2, HDAC3, HDAC4, HDAC5, HDAC7, HDAC8, HDAC9, HDGF, HDGFL2, HDHD2, HDHD3, HDHD5, HDIP1, HDLBP, HEATR1, HEATR4, HEATR5A, HEATR5B, HEATR6, HEBP2, HECA, HECTD1, HECTD2,
HECTD4, HECW2, HEG1, HELB, HELLS, HELZ, HELZ2, HEMK1, HEMK2, HEPACAM2, HEPH, HERC1, HERC3, HERC6, HERPUD1, HERPUD2, HES1, HES2, HES4, HES5, HES6, HES7, HEXA, HEXB, HEXD,
HEXIM1, HEXIM2, HEY1, HFE, HFM1, HGD, HGH1, HGS, HHAT, HHIP, HIBADH, HIBCH, HID1, HIF1A, HIF1AN, HIGD1A, HIGD2B, HIKESHI, HILPDA, HINT1, HINT3, HIP1, HIP1R, HIPK1, HIRA,
HIVEP1, HIVEP2, HJV, HK1, HK2, HLA-B, HLA-DMA, HLA-DOA, HLA-DOB, HLA-F, HLA-G, HLCS, HLF, HLTF, HM13, HMBS, HMCES, HMCN1, HMG20A, HMG20B, HMGA1, HMGB1, HMGB2, HMGCL, HMGCR,
HMGN1, HMGN2, HMGN4, HMGXB3, HMGXB4, HMOX1, HMOX2, HNF4G, HNMT, HNRNPA0, HNRNPA1, HNRNPA2B1, HNRNPA3, HNRNPC, HNRNPD, HNRNPDL, HNRNPF, HNRNPH1, HNRNPH2, HNRNPH3, HNRNPK, HNRNPL, HNRNPM, HNRNPR, HNRNPU,
HNRNPUL1, HNRNPUL2, HNRNPUL2-BSCL2, HOGA1, HOMER1, HOMER3, HOMEZ, HOOK1, HOOK2, HOPX, HOXA1, HOXA4, HOXA5, HOXA6, HOXB2, HOXB3, HOXB4, HOXC10, HOXC11, HOXC12, HOXC13, HOXC4, HOXD12, HP1BP3, HPCAL1,
HPCAL4, HPF1, HPGD, HPN, HPRT1, HPS3, HPS4, HPS5, HPS6, HR, HRAS, HRCT1, HRH1, HS2ST1, HS3ST1, HS3ST3A1, HS6ST2, HS6ST3, HSBP1, HSBP1L1, HSCB, HSD11B1, HSD11B1L, HSD11B2, HSD17B1,
HSD17B10, HSD17B11, HSD17B12, HSD17B14, HSD17B2, HSD17B3, HSD17B4, HSD17B6, HSD17B8, HSD3B7, HSDL1, HSDL2, HSF1, HSF2, HSF2BP, HSH2D, HSP90AA1, HSP90AB1, HSP90B1, HSPA13, HSPA14, HSPA1A, HSPA1B, HSPA1L, HSPA2,
HSPA4L, HSPA5, HSPA8, HSPA9, HSPB1, HSPB2, HSPB2-C11orf52, HSPB6, HSPB8, HSPBAP1, HSPBP1, HSPD1, HSPE1, HSPE1-MOB4, HSPG2, HTATIP2, HTATSF1, HTR1D, HTR2C, HTR5A, HTR7, HTRA2, HTT, HUS1, HYAL1,
HYAL2, HYCC1, HYCC2, HYKK, HYOU1, IARS1, IBA57, ICA1, ICAM1, ICAM3, ICE1, ICMT, ID1, ID2, ID3, IDE, IDH1, IDH2, IDH3A, IDH3B, IDI1, IDNK, IDUA, IER2, IER3IP1,
IER5, IER5L, IFFO2, IFI16, IFI35, IFI44L, IFITM10, IFNGR1, IFNL1, IFRD1, IFRD2, IFT122, IFT140, IFT172, IFT20, IFT22, IFT27, IFT38, IFT46, IFT52, IFT54, IFT57, IFT70A, IFT70B, IFT74,
IFT81, IFT88, IFTAP, IGF1R, IGF2BP1, IGF2BP2, IGF2BP3, IGFALS, IGFBP2, IGFBP3, IGFL4, IGFLR1, IGFN1, IGHE, IGHMBP2, IGHV1-24, IGHV4-4, IGKV1-6, IGLV1-51, IGLV3-16, IGLV5-37, IGLV6-57, IGSF1, IGSF11, IGSF3,
IGSF5, IGSF9, IGSF9B, IK, IKBKE, IKBKG, IKZF2, IL10, IL10RB, IL12A, IL12B, IL13RA1, IL15, IL17C, IL17RB, IL17RC, IL17RD, IL17RE, IL17REL, IL19, IL1R1, IL1RAP, IL1RN, IL2, IL20,
IL20RA, IL22RA1, IL23A, IL27RA, IL36G, IL36RN, IL40, IL4I1, IL4R, IL5, IL5RA, IL6ST, ILDR1, ILF2, ILF3, ILK, ILRUN, IMMP2L, IMMT, IMP4, IMPA1, IMPA2, IMPACT, IMPDH1, INAFM1,
INAVA, INCA1, INCENP, INF2, ING2, ING3, INHA, INHBA, INIP, INKA1, INKA2, INMT, INMT-MINDY4, INO80B, INO80B-WBP1, INPP1, INPP4A, INPP4B, INPP5A, INPP5B, INPP5D, INPP5E, INPP5F, INPP5J, INPP5K,
INPPL1, INSIG1, INSIG2, INSL4, INSL6, INTS1, INTS10, INTS11, INTS12, INTS13, INTS14, INTS2, INTS3, INTS4, INTS5, INTS6, INTS8, INTU, INVS, IP6K1, IP6K2, IPMK, IPO11, IPO13, IPO4,
IPPK, IQANK1, IQCB1, IQCE, IQCF2, IQCH, IQCK, IQCN, IQGAP1, IQGAP2, IQGAP3, IQSEC1, IQSEC2, IQUB, IRAG1, IRAK1BP1, IRAK4, IREB2, IRF1, IRF2, IRF2BP2, IRF2BPL, IRF3, IRF5, IRF6,
IRF7, IRF9, IRGM, IRGQ, IRS1, IRX4, ISCA1, ISCA2, ISCU, ISG15, ISG20, ISG20L2, ISLR2, ISM1, ISOC1, ISOC2, IST1, ISX, ISYNA1, ITCH, ITFG1, ITFG2, ITGA1, ITGA2, ITGA2B,
ITGA3, ITGA5, ITGA6, ITGA7, ITGAE, ITGAL, ITGAM, ITGAV, ITGB1, ITGB1BP1, ITGB2, ITGB3, ITGB3BP, ITGB4, ITGB5, ITGB8, ITGBL1, ITM2B, ITM2C, ITPKA, ITPKB, ITPKC, ITPR1, ITPR3, ITPRID2,
ITPRIP, ITPRIPL2, ITSN1, ITSN2, IVD, IVL, IVNS1ABP, IYD, IZUMO1R, JADE1, JADE2, JADE3, JAG1, JAGN1, JAK1, JAK2, JAK3, JARID2, JDP2, JKAMP, JMJD4, JMJD7, JOSD1, JOSD2, JPH3,
JPT1, JPT2, JRK, JRKL, JTB, JUN, JUNB, JUND, JUP, KALRN, KANK1, KANK2, KANK3, KANSL1L, KANSL2, KANSL3, KARS1, KASH5, KAT14, KAT6A, KAT6B, KAT7, KAT8, KATNA1, KATNAL1,
KATNAL2, KATNBL1, KAZALD1, KAZN, KBTBD2, KBTBD3, KBTBD4, KBTBD6, KBTBD7, KBTBD8, KCMF1, KCNA1, KCNAB1, KCNAB2, KCNAB3, KCNB1, KCNC1, KCNC3, KCNF1, KCNG1, KCNG3, KCNH2, KCNH6, KCNIP2, KCNIP4,
KCNJ1, KCNJ10, KCNJ11, KCNJ13, KCNJ2, KCNJ3, KCNJ8, KCNK1, KCNK15, KCNK16, KCNK2, KCNK4, KCNK5, KCNK6, KCNMB2, KCNMB4, KCNN1, KCNN2, KCNN4, KCNQ2, KCNQ4, KCNQ5, KCNT1, KCNV1, KCTD1,
KCTD10, KCTD11, KCTD13, KCTD14, KCTD15, KCTD16, KCTD18, KCTD2, KCTD20, KCTD21, KCTD3, KCTD4, KCTD5, KCTD6, KCTD7, KCTD8, KCTD9, KDELR2, KDELR3, KDF1, KDM1A, KDM2A, KDM2B, KDM4A, KDM4B,
KDM4C, KDM5A, KDM5B, KDM5C, KDM6B, KDM7A, KDM8, KDSR, KEAP1, KEL, KHDC3L, KHDC4, KHDRBS1, KHDRBS3, KHK, KHSRP, KIAA0040, KIAA0319, KIAA0319L, KIAA0513, KIAA0586, KIAA0825, KIAA0930, KIAA1143, KIAA1191,
KIAA1217, KIAA1328, KIAA1586, KIAA1671, KIAA1958, KIAA2012, KIAA2013, KICS2, KIF11, KIF13B, KIF15, KIF16B, KIF17, KIF18A, KIF1B, KIF20A, KIF20B, KIF21A, KIF22, KIF23, KIF25, KIF26A, KIF26B, KIF27, KIF2C,
KIF3A, KIF3B, KIF3C, KIF5A, KIF5B, KIF5C, KIF7, KIFAP3, KIFBP, KIFC1, KIFC2, KIFC3, KIN, KIRREL1, KIRREL3, KIZ, KLC1, KLC2, KLC3, KLC4, KLF10, KLF11, KLF2, KLF3, KLF4,
KLF5, KLF6, KLF7, KLHDC1, KLHDC10, KLHDC2, KLHDC3, KLHDC4, KLHDC7A, KLHDC8A, KLHDC8B, KLHDC9, KLHL11, KLHL12, KLHL13, KLHL18, KLHL2, KLHL20, KLHL22, KLHL23, KLHL25, KLHL26, KLHL27, KLHL29, KLHL30,
KLHL32, KLHL35, KLHL36, KLHL38, KLHL4, KLHL5, KLHL7, KLHL8, KLK12, KLK13, KLK15, KLK5, KLK6, KLK8, KLK9, KLLN, KLRG1, KLRK1, KMT2A, KMT2B, KMT2C, KMT2D, KMT2E, KMT5A, KMT5C,
KNDC1, KNOP1, KNTC1, KPLCE, KPNA2, KPNA3, KPNA4, KPNA7, KPNB1, KRABD1, KRABD3, KRABD5, KRAS, KRCC1, KREMEN1, KRI1, KRR1, KRT13, KRT15, KRT16, KRT17, KRT18, KRT19, KRT2, KRT3,
KRT39, KRT4, KRT5, KRT6A, KRT7, KRT75, KRT8, KRT80, KRT86, KRTAP12-2, KRTAP19-1, KRTAP2-3, KRTAP2-4, KRTAP27-1, KRTAP3-1, KRTCAP2, KRTCAP3, KRTDAP, KSR1, KSR2, KTN1, KXD1, KY, KYAT1, KYAT3,
L2HGDH, L3HYPDH, L3MBTL1, L3MBTL2, L3MBTL3, LACC1, LACTB, LACTB2, LAD1, LAMA1, LAMA3, LAMA4, LAMA5, LAMB1, LAMB2, LAMB3, LAMC1, LAMC2, LAMP1, LAMP3, LAMTOR2, LAMTOR3, LAMTOR4, LAMTOR5, LANCL2,
LAP3, LAPTM4B, LARGE1, LARP1, LARP1B, LARP4, LARP4B, LARP6, LARP7, LARS1, LARS2, LAS1L, LASP1, LAT2, LATS2, LAYN, LBH, LBHD1, LBR, LBX1, LBX2, LCA5, LCK, LCN10, LCN2,
LCN8, LCORL, LCP1, LCTL, LDAH, LDB3, LDHB, LDHC, LDLRAD4, LDLRAP1, LDOC1, LEF1, LEKR1, LEMD1, LEMD2, LEMD3, LENEP, LENG1, LENG8, LEO1, LEPR, LEPROT, LETM1, LETM2, LETMD1,
LFNG, LGALS1, LGALS12, LGALS3, LGALS3BP, LGALS8, LGALSL, LGI4, LHFPL2, LHFPL7, LHPP, LHX2, LHX4, LHX6, LIAS, LIAT1, LIF, LIFR, LIG1, LIG3, LIG4, LIMA1, LIMCH1, LIMD1, LIMK1,
LIMK2, LIMS1, LIMS2, LIN37, LIN52, LIN54, LIN7B, LIN7C, LIN9, LINC02898, LINC03041, LINC03043, LINGO1, LINS1, LIPA, LIPC, LIPG, LIPH, LIPN, LIPT1, LIPT2, LITAF, LIX1, LLGL1, LLGL2,
LLPH, LMAN2, LMBR1, LMBR1L, LMBRD1, LMBRD2, LMCD1, LMF2, LMNA, LMNB2, LMNTD2, LMO3, LMO4, LMO7, LMOD1, LMTK3, LNP1, LNPEP, LNPK, LNX1, LNX2, LOC100505841, LOC101059915, LOC102723971, LOC402624,
LOC645967, LOC730098, LONP2, LONRF1, LONRF3, LOXL2, LOXL4, LPAR2, LPAR5, LPCAT3, LPCAT4, LPIN1, LPIN3, LPP, LPXN, LRATD1, LRATD2, LRBA, LRCH3, LRCH4, LRFN2, LRFN4, LRG1, LRIF1, LRIG1,
LRIG2, LRIG3, LRP1, LRP10, LRP11, LRP12, LRP2, LRP2BP, LRP3, LRP4, LRP5L, LRP6, LRP8, LRPPRC, LRR1, LRRC1, LRRC10B, LRRC14, LRRC20, LRRC23, LRRC26, LRRC27, LRRC28, LRRC31, LRRC32,
LRRC34, LRRC37A3, LRRC37B, LRRC40, LRRC41, LRRC45, LRRC49, LRRC56, LRRC61, LRRC63, LRRC71, LRRC75B, LRRC8A, LRRC8B, LRRC8D, LRRC8E, LRRCC1, LRRFIP1, LRRFIP2, LRRIQ1, LRRK2, LRRN4, LRRTM3, LRSAM1, LRTOMT,
LRWD1, LSG1, LSM11, LSM12, LSM14A, LSM14B, LSM2, LSM3, LSM4, LSM5, LSP1, LSR, LTAP1, LTBP1, LTBP3, LTBP4, LTBR, LTN1, LTO1, LUC7L, LUC7L2, LUC7L3, LURAP1, LURAP1L, LUZP1,
LXN, LY6D, LY6E, LY6G5C, LY6K, LY75, LYAR, LYG2, LYLDT1, LYNX1, LYPD3, LYPD4, LYPD5, LYPD6, LYPD6B, LYPLA2, LYRM1, LYRM4, LYRM9, LYSET, LYSMD1, LYSMD2, LYSMD3, LYSMD4, LYST,
LZIC, LZTFL1, LZTR1, LZTS1, LZTS2, MAB21L3, MAB21L4, MACC1, MACF1, MACIR, MACO1, MACROD1, MACROD2, MACROH2A1, MAD1L1, MAD2L1BP, MAD2L2, MADCAM1, MADD, MAEA, MAF1, MAFA, MAFB, MAFF, MAFK,
MAGEA11, MAGED2, MAGEF1, MAGI1, MAGI3, MAGOHB, MAGT1, MAIP1, MAK, MAL2, MALL, MALSU1, MALT1, MAMDC2, MAML1, MAML3, MAMSTR, MAN1A2, MAN1B1, MAN1C1, MAN2A2, MAN2B1, MAN2B2, MANBA, MANBAL,
MANEAL, MANF, MANSC1, MAOA, MAP1B, MAP1LC3B, MAP1S, MAP2, MAP2K2, MAP2K3, MAP2K4, MAP2K5, MAP2K6, MAP2K7, MAP3K11, MAP3K12, MAP3K13, MAP3K14, MAP3K19, MAP3K2, MAP3K20, MAP3K21, MAP3K3, MAP3K4, MAP3K5,
MAP3K7, MAP3K7CL, MAP3K8, MAP3K9, MAP4, MAP4K1, MAP4K3, MAP4K4, MAP4K5, MAP6D1, MAP7, MAP9, MAPK10, MAPK11, MAPK12, MAPK13, MAPK14, MAPK1IP1L, MAPK3, MAPK6, MAPK8, MAPK8IP2, MAPK8IP3, MAPK9, MAPKAP1,
MAPKAPK2, MAPKAPK3, MAPKBP1, MAPRE1, MAPRE2, MAPT, MARCHF10, MARCHF3, MARCHF4, MARCHF5, MARCHF7, MARCHF8, MARCHF9, MARK1, MARK2, MARK4, MARVELD1, MARVELD2, MARVELD3, MAST1, MAST2, MAST3, MAST4, MASTL, MAT1A,
MAT2A, MATCAP1, MATCAP2, MATK, MATN3, MATR3, MAU2, MAVS, MAX, MAZ, MB, MB21D2, MBD1, MBD4, MBD6, MBNL1, MBNL2, MBOAT1, MBOAT7, MBP, MBTD1, MBTPS1, MCAM, MCC, MCCC1,
MCCC2, MCEE, MCF2L, MCF2L2, MCFD2, MCIDAS, MCL1, MCM10, MCM2, MCM3, MCM3AP, MCM4, MCM7, MCM8, MCM9, MCMBP, MCMDC2, MCOLN1, MCOLN2, MCOLN3, MCPH1, MCRIP2, MCTP1, MCTP2, MCTS1,
MCU, MDC1, MDFI, MDGA1, MDH1B, MDH2, MDK, MDM2, MDN1, MDS2, ME1, ME3, MEA1, MEAF6, MEAK7, MECOM, MECP2, MED1, MED10, MED12, MED12L, MED13, MED13L, MED14, MED15,
MED17, MED20, MED21, MED24, MED25, MED26, MED27, MED29, MED4, MED8, MEF2A, MEF2B, MEF2C, MEF2D, MEGF11, MEGF6, MEGF8, MEGF9, MEIG1, MEIOC, MEIS1, MEIS2, MELTF, MEMO1, MEN1,
MEOX1, MEPCE, MERTK, MESD, MESP1, MEST, MET, METAP1D, METAP2, METRNL, METTL1, METTL13, METTL14, METTL15, METTL16, METTL18, METTL22, METTL25, METTL25B, METTL27, METTL2A, METTL2B, METTL5, METTL8, METTL9,
MEX3A, MEX3B, MEX3C, MEX3D, MFAP1, MFAP2, MFAP3, MFAP3L, MFAP4, MFAP5, MFF, MFGE8, MFN1, MFN2, MFRP, MFSD1, MFSD11, MFSD12, MFSD2A, MFSD6, MFSD8, MGAT1, MGAT2, MGAT3, MGAT4A,
MGAT4B, MGAT5, MGAT5B, MGLL, MGME1, MGMT, MGP, MGRN1, MGST1, MGST2, MGST3, MIA2, MIA3, MIB1, MIB2, MICAL1, MICAL2, MICAL3, MICALL1, MICALL2, MICB, MICOS10, MICOS10-NBL1, MICU1, MICU2,
MID1, MID1IP1, MID2, MIDEAS, MIDN, MIEF1, MIEF2, MIEN1, MIER1, MIF, MIGA1, MIGA2, MIIP, MIMS1, MIMS2, MINDY1, MINDY2, MINDY3, MINK1, MIOS, MIPEP, MIPOL1, MIR1915HG, MIR9-1HG, MIS12,
MIS18A, MIS18BP1, MISFA, MISO1, MISP, MISP3, MITD1, MITF, MIX23, MKLN1, MKNK1, MKNK2, MKRN1, MKRN2, MKRN2OS, MKS1, MLEC, MLF1, MLF2, MLH3, MLIP, MLKL, MLLT1, MLLT3, MLLT6,
MLPH, MLX, MLXIP, MMAB, MMACHC, MMADHC, MME, MMEL1, MMP1, MMP11, MMP14, MMP16, MMP24OS, MMP7, MMRN2, MMS19, MMS22L, MNAT1, MNMIP1, MNT, MNX1, MOAP1, MOB1A, MOB1B, MOB2,
MOB3A, MOB3B, MOB3C, MOB4, MOCOS, MOCS2, MOCS3, MOGAT1, MOGS, MON1A, MON1B, MON2, MORC3, MORC4, MORF4L1, MORN2, MORN3, MORN4, MORN5, MOSMO, MOSPD1, MOV10L1, MPC1, MPDU1, MPDZ,
MPG, MPHOSPH10, MPHOSPH6, MPHOSPH8, MPHOSPH9, MPIG6B, MPLKIP, MPND, MPO, MPP2, MPP3, MPP4, MPPE1, MPPED2, MPRIP, MPST, MPV17, MPV17L2, MPZL1, MPZL2, MPZL3, MR1, MRAS, MRC2, MRE11,
MRGBP, MRGPRE, MRM1, MRNIP, MROH6, MROH8, MRPL1, MRPL11, MRPL12, MRPL13, MRPL15, MRPL16, MRPL17, MRPL18, MRPL19, MRPL2, MRPL20, MRPL21, MRPL22, MRPL24, MRPL27, MRPL28, MRPL30, MRPL33, MRPL34,
MRPL35, MRPL36, MRPL37, MRPL38, MRPL39, MRPL4, MRPL40, MRPL41, MRPL42, MRPL44, MRPL46, MRPL47, MRPL49, MRPL51, MRPL52, MRPL53, MRPL54, MRPL55, MRPL9, MRPS10, MRPS11, MRPS12, MRPS14, MRPS15, MRPS16,
MRPS18A, MRPS2, MRPS21, MRPS23, MRPS25, MRPS27, MRPS28, MRPS30, MRPS31, MRPS33, MRPS34, MRPS5, MRPS7, MRPS9, MRRF, MRS2, MRTFB, MRTO4, MS4A14, MS4A15, MS4A6A, MS4A7, MSANTD3, MSANTD4, MSH3,
MSI2, MSL2, MSL3, MSLN, MSMO1, MSMP, MSRB1, MST1, MST1R, MSTO1, MSX2, MT-CYB, MT-ND4, MT-ND4L, MT-ND5, MT-ND6, MT1F, MT1M, MT1X, MT2A, MTA1, MTA2, MTA3, MTAP, MTARC1,
MTARC2, MTBP, MTCH1, MTCH2, MTCL1, MTCL2, MTDH, MTERF2, MTERF3, MTERF4, MTF2, MTFMT, MTFP1, MTFR1, MTFR2, MTG1, MTHFD1, MTHFD2, MTHFD2L, MTHFR, MTHFS, MTIF2, MTIF3, MTM1, MTMR10,
MTMR11, MTMR14, MTMR2, MTMR3, MTMR4, MTMR8, MTMR9, MTNAP1, MTOR, MTPAP, MTPN, MTR, MTRES1, MTREX, MTRF1L, MTRR, MTSS1, MTSS2, MTURN, MTUS1, MTUS2, MTX1, MTX2, MTX3, MUC1,
MUC15, MUC20, MUC4, MUC6, MUCL1, MUL1, MUS81, MUTYH, MVB12A, MVB12B, MVK, MVP, MX1, MX2, MXD1, MXD4, MXI1, MXRA5, MXRA7, MYADM, MYADML2, MYB, MYBBP1A, MYBL2, MYBPC1,
MYBPC2, MYC, MYCBP2, MYCBPAP, MYCT1, MYD88, MYEF2, MYEOV, MYG1, MYH10, MYH14, MYH9, MYL10, MYL12A, MYL12B, MYL5, MYL6, MYL6B, MYLIP, MYLK, MYLK4, MYO10, MYO15A, MYO15B, MYO18A,
MYO19, MYO1B, MYO1C, MYO1D, MYO3B, MYO5B, MYO5C, MYO6, MYO7A, MYO7B, MYO9A, MYO9B, MYOF, MYOM1, MYORG, MYOZ3, MYRF, MYRFL, MYRIP, MYSM1, MYT1L, MYZAP, MZF1, MZT2A, N4BP1,
N4BP2, N4BP3, NAA10, NAA15, NAA20, NAA25, NAA30, NAA35, NAA38, NAA40, NAA50, NAA60, NAAA, NAALAD2, NAALADL2, NAB1, NAB2, NABP1, NABP2, NACA, NACC1, NACC2, NADK, NADK2, NADSYN1,
NAE1, NAF1, NAGA, NAGK, NAGLU, NAGS, NAIF1, NAIP, NALCN, NAMPT, NANS, NAP1L4, NAPA, NAPRT, NARF, NARS1, NAT10, NAV1, NAV2, NAXD, NAXE, NBEA, NBEAL1, NBEAL2, NBL1,
NBN, NBPF1, NBPF11, NBPF12, NBPF15, NBPF19, NBPF3, NBR1, NCAPD2, NCAPD3, NCAPG, NCAPG2, NCAPH, NCAPH2, NCBP1, NCBP2, NCBP2AS2, NCBP3, NCCRP1, NCEH1, NCF2, NCF4, NCKAP1, NCKAP5, NCMAP,
NCOA1, NCOA2, NCOA3, NCOA4, NCOA7, NCOR1, NCOR2, NCS1, NDC1, NDE1, NDEL1, NDOR1, NDRG1, NDRG2, NDRG4, NDST1, NDST2, NDST3, NDUFA1, NDUFA11, NDUFA12, NDUFA2, NDUFA5, NDUFA9, NDUFAB1,
NDUFAF1, NDUFAF2, NDUFAF3, NDUFAF4, NDUFAF6, NDUFAF7, NDUFB10, NDUFB3, NDUFB5, NDUFB6, NDUFB7, NDUFB8, NDUFB9, NDUFC1, NDUFC2, NDUFC2-KCTD14, NDUFS1, NDUFS2, NDUFS3, NDUFS4, NDUFS5, NDUFS6, NDUFS7, NDUFS8, NDUFV1,
NDUFV2, NDUFV3, NEB, NEBL, NECAB3, NECAP1, NECTIN1, NECTIN2, NECTIN3, NECTIN4, NEDD1, NEDD4, NEDD4L, NEDD8, NEDD8-MDP1, NEDD9, NEGR1, NEIL1, NEK1, NEK10, NEK11, NEK3, NEK5, NEK6, NEK8,
NEK9, NELFA, NELFB, NELFCD, NELFE, NELL2, NEMF, NEMP1, NEMP2, NENF, NEO1, NET1, NETO2, NEU1, NEURL1, NEURL2, NEURL3, NEURL4, NEUROD4, NEXN, NF1, NF2, NFAT5, NFATC1, NFATC2,
NFATC2IP, NFATC3, NFATC4, NFE2L1, NFE2L2, NFIA, NFIB, NFIX, NFKB1, NFKB2, NFKBIA, NFKBIB, NFKBID, NFKBIE, NFKBIL1, NFKBIZ, NFS1, NFU1, NFX1, NFXL1, NFYA, NFYB, NFYC, NGDN, NGEF,
NGF, NGFR, NGLY1, NGRN, NHEJ1, NHERF1, NHLRC1, NHLRC3, NHP2, NHSL1, NHSL3, NIBAN2, NIBAN3, NICN1, NID1, NIF3L1, NIFK, NIM1K, NINJ2, NINL, NIP7, NIPA2, NIPAL1, NIPAL2, NIPAL3,
NIPSNAP1, NIPSNAP2, NIPSNAP3B, NISCH, NIT1, NIT2, NKAIN1, NKAIN4, NKAPD1, NKIRAS1, NKIRAS2, NKPD1, NKTR, NKX2-8, NKX3-2, NLGN1, NLGN2, NLK, NLN, NLRC5, NLRP1, NLRP10, NLRP2, NLRP3, NLRP4,
NLRX1, NMB, NMBR, NMD3, NME1, NME2, NME4, NME6, NME7, NME9, NMNAT1, NMNAT2, NMRAL1, NMRK1, NMT1, NNMT, NNT, NOAZFP, NOB1, NOBOX, NOC3L, NOC4L, NOCT, NOD1, NOG,
NOL11, NOL3, NOL4L, NOL6, NOL8, NOL9, NOLC1, NOP10, NOP14, NOP2, NOP53, NOP56, NOP58, NOP9, NOS1AP, NOS3, NOSIP, NOTCH1, NOTCH2NLA, NOX1, NOX5, NOXA1, NOXO1, NPAS1, NPAT,
NPC1, NPC1L1, NPC2, NPEPL1, NPEPPS, NPFFR1, NPHP1, NPHP3, NPHP4, NPHS1, NPIPB2, NPIPB8, NPLOC4, NPM2, NPM3, NPNT, NPPB, NPR1, NPRL2, NPTN, NPTX1, NPTX2, NPTXR, NPW, NPY1R,
NQO1, NR1D1, NR1D2, NR1H2, NR1H3, NR2C2, NR2E3, NR2F1, NR2F2, NR2F6, NR3C1, NR4A1, NR4A2, NR4A3, NR5A1, NR6A1, NRAP, NRARP, NRAS, NRBP1, NRCAM, NRDC, NRDE2, NREP, NRF1,
NRG3, NRK, NRL, NRM, NRN1L, NRP1, NRP2, NRXN1, NRXN2, NRXN3, NSA2, NSD1, NSD2, NSD3, NSFL1C, NSG2, NSL1, NSMAF, NSMCE1, NSMCE2, NSMCE4A, NSRP1, NSUN2, NSUN3, NSUN5,
NSUN6, NSUN7, NT5C, NT5C2, NT5C3A, NT5C3B, NT5DC1, NT5DC2, NT5DC3, NT5E, NTAN1, NTAQ1, NTF3, NTF4, NTHL1, NTM, NTMT1, NTN1, NTN3, NTN4, NTNG1, NTNG2, NTRK1, NUAK2, NUBP2,
NUBPL, NUCB2, NUDCD1, NUDCD2, NUDCD3, NUDT1, NUDT11, NUDT13, NUDT14, NUDT16, NUDT16L1, NUDT18, NUDT19, NUDT21, NUDT22, NUDT3, NUDT4, NUDT4B, NUDT6, NUDT7, NUDT8, NUDT9, NUF2, NUFIP1, NUFIP2,
NUMA1, NUP107, NUP133, NUP153, NUP155, NUP35, NUP37, NUP42, NUP43, NUP50, NUP54, NUP58, NUP62, NUP62CL, NUP85, NUP88, NUP93, NUSAP1, NUTF2, NUTM1, NVL, NWD1, NXF1, NXN, NXNL2,
NXPE3, NXPH3, NXT1, NYAP1, NYX, OAF, OARD1, OAS1, OAS3, OASL, OAZ1, OAZ3, OBSCN, OBSCN-AS1, OBSL1, OCC1, OCEL1, OCIAD1, OCIAD2, OCLN, OCRL, ODAD1, ODAD3, ODAD4, ODAM,
ODAPH, ODF2, ODF2L, ODR4, OFD1, OGA, OGDHL, OGFR, OGFRL1, OGT, OIP5, OLA1, OLFM1, OLFM2, OLFML2A, OLFML2B, OLFML3, OLIG1, OLR1, OMA1, OMG, ONECUT1, ONECUT2, OOEP, OPA1,
OPHN1, OPLAH, OPN3, OPN5, OPRK1, OPTN, OR10S1, OR1N2, OR2F2, OR4F15, OR4F6, OR52I2, OR52K1, OR56A3, OR5A2, OR6C2, OR7A5, OR7C1, OR7G3, OR9A4, OR9G1, ORAI1, ORAI2, ORAI3, ORC2,
ORC5, ORM2, ORMDL1, ORMDL2, ORMDL3, OSBP2, OSBPL10, OSBPL11, OSBPL1A, OSBPL2, OSBPL3, OSBPL5, OSBPL6, OSBPL8, OSBPL9, OSER1, OSGEPL1, OSGIN1, OSGIN2, OSMR, OST4, OSTC, OSTF1, OSTM1, OTOP2,
OTOR, OTUB1, OTUB2, OTUD1, OTUD3, OTUD4, OTUD5, OTUD6B, OTUD7B, OTULIN, OTX1, OVCH1, OVGP1, OVOL1, OVOL2, OXCT1, OXGR1, OXLD1, OXNAD1, OXR1, OXSM, OXSR1, OXTR, P2RX4, P2RX5,
P2RX6, P2RX7, P2RY1, P2RY13, P2RY2, P2RY6, P2RY8, P3H2, P3H4, P4HA1, P4HA2, P4HA3, P4HB, PA2G4, PAAF1, PABIR1, PABIR2, PABPC1, PABPC1L, PABPC4L, PABPN1, PACC1, PACRG, PACS1, PACS2,
PACSIN1, PACSIN2, PACSIN3, PADI1, PADI2, PADI4, PAEP, PAF1, PAFAH1B1, PAFAH1B3, PAFAH2, PAGR1, PAICS, PAIP1, PAIP2, PAIP2B, PAK1, PAK2, PAK3, PAK4, PAK5, PAK6, PALB2, PALD1, PALLD,
PALM2AKAP2, PALMD, PALS1, PALS2, PAM, PAMR1, PAN2, PAN3, PANK2, PANK3, PANK4, PAPLN, PAPOLA, PAPOLG, PAQR4, PAQR5, PAQR8, PARD3, PARD3B, PARD6A, PARD6B, PARK7, PARL, PARN, PARP1,
PARP10, PARP11, PARP12, PARP14, PARP16, PARP2, PARP4, PARP6, PARP8, PARP9, PARPBP, PARVA, PARVB, PASK, PATJ, PATL1, PATL2, PATZ1, PAWR, PAX2, PAX5, PAX8, PAX9, PAXBP1, PAXIP1,
PAXX, PBRM1, PBX1, PC, PCBD1, PCBP2, PCBP3, PCBP4, PCCA, PCCB, PCDH1, PCDH17, PCDH19, PCDH20, PCDH7, PCDH8, PCDH9, PCDHAC1, PCDHAC2, PCDHB13, PCDHB3, PCDHB8, PCDHGA10, PCDHGA5, PCDHGA9,
PCDHGB7, PCED1A, PCED1B, PCF11, PCGF2, PCGF5, PCGF6, PCID2, PCIF1, PCK2, PCLAF, PCM1, PCMTD2, PCNA, PCNP, PCNT, PCNX2, PCNX3, PCNX4, PCOLCE, PCP4, PCSK4, PCTP, PCYOX1, PCYT1A,
PCYT2, PDAP1, PDCD10, PDCD1LG2, PDCD2, PDCD2L, PDCD4, PDCD5, PDCD6, PDCD6IP, PDCD7, PDCL3, PDE11A, PDE12, PDE1A, PDE1B, PDE2A, PDE3B, PDE4A, PDE4B, PDE4C, PDE4D, PDE4DIP, PDE5A, PDE6B,
PDE6D, PDE6G, PDE7A, PDE7B, PDE8A, PDE9A, PDF, PDGFA, PDGFB, PDGFC, PDGFD, PDGFRB, PDGFRL, PDHB, PDHX, PDIA3, PDIA4, PDIA6, PDK1, PDK2, PDK3, PDK4, PDLIM1, PDLIM2, PDLIM5,
PDLIM7, PDP1, PDP2, PDPK1, PDS5A, PDSS1, PDXDC1, PDXK, PDXP, PDZD2, PDZD7, PDZD8, PDZK1, PDZK1IP1, PDZRN3, PEA15, PEAK1, PECAM1, PECR, PEDS1, PEDS1-UBE2V1, PEG10, PELI1, PELI3, PELO,
PEMT, PER1, PER2, PER3, PERP, PES1, PET117, PEX1, PEX11A, PEX11B, PEX11G, PEX13, PEX16, PEX19, PEX2, PEX26, PEX3, PEX39, PEX5, PEX7, PFAS, PFDN1, PFDN2, PFDN4, PFDN5,
PFKFB2, PFKFB3, PFKFB4, PFKL, PFKM, PFKP, PFN1, PFN4, PGAM1, PGAM5, PGAP1, PGAP2, PGAP3, PGAP6, PGBD1, PGBD3, PGBD4, PGCKA1, PGF, PGGHG, PGGT1B, PGLS, PGLYRP2, PGLYRP4, PGM1,
PGM2, PGM2L1, PGM3, PGPEP1L, PGR, PGRMC2, PGS1, PHACTR2, PHACTR4, PHAF1, PHAX, PHB1, PHB2, PHC1, PHC2, PHETA1, PHF1, PHF11, PHF12, PHF13, PHF14, PHF19, PHF20, PHF20L1, PHF21A,
PHF21B, PHF23, PHF7, PHF8, PHGDH, PHKA1, PHKA2, PHKB, PHKG2, PHLDA3, PHLDB1, PHLDB2, PHLDB3, PHLPP1, PHLPP2, PHOSPHO2, PHYH, PHYHD1, PI16, PI3, PI4K2A, PI4K2B, PI4KA, PI4KB, PIAS1,
PIAS3, PICALM, PICK1, PIDD1, PIERCE1, PIERCE2, PIF1, PIGA, PIGB, PIGBOS1, PIGF, PIGG, PIGH, PIGK, PIGL, PIGM, PIGN, PIGO, PIGP, PIGQ, PIGS, PIGT, PIGU, PIGV, PIGW,
PIGX, PIGY, PIH1D1, PIH1D2, PIK3AP1, PIK3C2A, PIK3C2B, PIK3C2G, PIK3C3, PIK3CA, PIK3CB, PIK3CD, PIK3IP1, PIK3R1, PIK3R3, PIK3R4, PIK3R5, PILRA, PIM1, PIM2, PIMREG, PINX1, PIP4K2B, PIP4K2C, PIP4P1,
PIP4P2, PIP5K1A, PIP5K1B, PIP5KL1, PIR, PISD, PITHD1, PITPNA, PITPNC1, PITPNM1, PITPNM3, PITRM1, PITX1, PITX2, PIWIL1, PIWIL2, PIWIL3, PJA2, PJVK, PKD1, PKD1L2, PKD2, PKD2L2, PKHD1, PKHD1L1,
PKIA, PKIB, PKM, PKMYT1, PKN2, PKN3, PKNOX1, PKP1, PKP2, PKP3, PLA2G12A, PLA2G2A, PLA2G2F, PLA2G3, PLA2G4B, PLA2G4C, PLA2G4D, PLA2G4E, PLA2G4F, PLA2G6, PLA2G7, PLA2R1, PLAA, PLAAT1, PLAAT2,
PLAAT3, PLAG1, PLAGL2, PLAT, PLAU, PLAUR, PLB1, PLBD2, PLCB1, PLCB3, PLCB4, PLCD1, PLCG1, PLCG2, PLCL1, PLCXD1, PLCXD2, PLD1, PLD2, PLD3, PLEC, PLEK2, PLEKHA1, PLEKHA2, PLEKHA3,
PLEKHA4, PLEKHA5, PLEKHA6, PLEKHA7, PLEKHA8, PLEKHB1, PLEKHB2, PLEKHF1, PLEKHF2, PLEKHG1, PLEKHG2, PLEKHG3, PLEKHG4, PLEKHG4B, PLEKHG5, PLEKHG6, PLEKHG7, PLEKHH1, PLEKHH2, PLEKHH3, PLEKHJ1, PLEKHM1, PLEKHM3, PLEKHN1, PLEKHO2,
PLGRKT, PLIN2, PLIN3, PLIN4, PLIN5, PLK1, PLK2, PLK3, PLLP, PLOD1, PLOD2, PLOD3, PLP2, PLPP1, PLPP3, PLPP4, PLS1, PLS3, PLSCR1, PLSCR2, PLSCR3, PLSCR5, PLTP, PLXDC1, PLXNA2,
PLXNA4, PLXNB1, PLXNB2, PLXNB3, PLXND1, PM20D1, PMEL, PMEPA1, PMFBP1, PML, PMM1, PMM2, PMP2, PMP22, PMS1, PMS2, PMVK, PNISR, PNKD, PNKP, PNLIPRP1, PNLIPRP3, PNMA1, PNN, PNO1,
PNP, PNPLA2, PNPLA4, PNPLA6, PNPLA7, PNPLA8, PNPO, PNRC1, PNRC2, POC1A, POC1B, POC1B-GALNT4, POC5, POF1B, POFUT1, POFUT2, POFUT3, POGK, POGLUT1, POGLUT3, POGZ, POLA2, POLB, POLD1, POLD2,
POLD3, POLD4, POLDIP3, POLE, POLE3, POLG, POLG2, POLH, POLI, POLK, POLN, POLR1A, POLR1B, POLR1D, POLR1E, POLR1F, POLR1G, POLR1H, POLR2A, POLR2B, POLR2D, POLR2G, POLR2H, POLR2K, POLR2L,
POLR3B, POLR3C, POLR3D, POLR3F, POLR3GL, POLR3H, POM121, POM121L2, POMGNT2, POMT1, POMT2, PON2, POP1, PORCN, POT1, POTEF, POU2AF1, POU2F1, POU2F2, POU2F3, POU3F1, POU6F1, PPA2, PPARD, PPARGC1A,
PPARGC1B, PPAT, PPDPF, PPEF1, PPFIA1, PPFIA3, PPFIA4, PPFIBP1, PPFIBP2, PPHLN1, PPIB, PPID, PPIE, PPIF, PPIG, PPIH, PPIL3, PPIL4, PPIP5K2, PPL, PPM1A, PPM1B, PPM1D, PPM1F, PPM1G,
PPM1H, PPM1J, PPM1K, PPM1L, PPME1, PPOX, PPP1CA, PPP1CB, PPP1CC, PPP1R11, PPP1R12A, PPP1R12B, PPP1R12C, PPP1R13B, PPP1R13L, PPP1R14A, PPP1R14B, PPP1R14D, PPP1R15A, PPP1R15B, PPP1R16A, PPP1R16B, PPP1R18, PPP1R1B, PPP1R2,
PPP1R21, PPP1R26, PPP1R27, PPP1R35, PPP1R37, PPP1R3B, PPP1R3C, PPP1R3D, PPP1R3E, PPP1R3G, PPP1R42, PPP1R7, PPP1R8, PPP1R9A, PPP1R9B, PPP2CA, PPP2CB, PPP2R1A, PPP2R1B, PPP2R2A, PPP2R2B, PPP2R2C, PPP2R2D, PPP2R3B, PPP2R3C,
PPP2R5A, PPP2R5B, PPP2R5C, PPP3CA, PPP3CC, PPP3R1, PPP4C, PPP4R1, PPP4R3B, PPP5C, PPP5D1P, PPP6C, PPP6R1, PPP6R2, PPT1, PPTC7, PPY, PQBP1, PRADC1, PRAF2, PRAG1, PRAME, PRC1, PRCC, PRCD,
PRCP, PRDM1, PRDM10, PRDM11, PRDM16, PRDM2, PRDM5, PRDM6, PRDX1, PRDX4, PRDX5, PRDX6, PRELID1, PRELID3A, PRELID3B, PREP, PREPL, PREX1, PRG3, PRICKLE1, PRICKLE2, PRICKLE3, PRICKLE4, PRIM1, PRIM2,
PRIMPOL, PRKAA1, PRKAB1, PRKAB2, PRKACA, PRKACB, PRKAG1, PRKAG2, PRKAR1A, PRKAR2A, PRKAR2B, PRKCD, PRKCE, PRKCG, PRKCH, PRKCI, PRKCQ, PRKCZ, PRKD2, PRKRIP1, PRLR, PRMT2IP, PRMT3, PRMT5, PRMT7,
PRMT9, PRNP, PROCA1, PROCR, PROM1, PROM2, PRORP, PROS1, PROSER1, PROSER2, PROSER3, PRP4K, PRPF19, PRPF3, PRPF31, PRPF40A, PRPF40B, PRPF6, PRPH, PRPSAP1, PRR12, PRR14L, PRR15L, PRR16, PRR3,
PRR32, PRR34, PRR5, PRR5-ARHGAP8, PRR7, PRRC1, PRRC2A, PRRC2C, PRRG1, PRRG4, PRRT1B, PRRT2, PRSS12, PRSS21, PRSS22, PRSS23, PRSS27, PRSS45P, PRSS50, PRSS53, PRTFDC1, PRTG, PRUNE1, PRUNE2, PRX,
PRXL2A, PRXL2C, PSAT1, PSCA, PSD, PSD3, PSD4, PSEN1, PSEN2, PSENEN, PSIP1, PSKH1, PSMA1, PSMA3, PSMA4, PSMA5, PSMA6, PSMA7, PSMB1, PSMB10, PSMB3, PSMB4, PSMB5, PSMB6, PSMB7,
PSMB8, PSMB9, PSMC1, PSMC2, PSMC3, PSMC4, PSMC5, PSMC6, PSMD10, PSMD12, PSMD13, PSMD14, PSMD3, PSMD4, PSMD5, PSMD6, PSMD7, PSMD8, PSMD9, PSME1, PSME2, PSME3, PSME3IP1, PSME4, PSMF1,
PSMG1, PSMG2, PSMG3, PSMG4, PSORS1C1, PSPH, PSRC1, PSTK, PSTPIP1, PSTPIP2, PTAR1, PTBP1, PTBP3, PTCD1, PTCD2, PTCD3, PTCH1, PTCRA, PTDSS1, PTDSS2, PTEN, PTGER1, PTGER3, PTGER4, PTGES,
PTGES2, PTGES3, PTGES3L, PTGR1, PTGR2, PTGR3, PTGS1, PTGS2, PTHLH, PTK2, PTK2B, PTK6, PTK7, PTMA, PTMS, PTOV1, PTP4A1, PTP4A2, PTP4A3, PTPA, PTPMT1, PTPN1, PTPN12, PTPN13, PTPN14,
PTPN18, PTPN2, PTPN21, PTPN22, PTPN23, PTPN3, PTPN4, PTPN6, PTPRA, PTPRE, PTPRF, PTPRG, PTPRH, PTPRJ, PTPRK, PTPRO, PTPRR, PTRH2, PTRHD1, PTTG1, PTTG1IP, PUF60, PUM1, PUM2, PUM3,
PURA, PURB, PURG, PUS1, PUS10, PUS3, PUS7L, PUSL1, PVR, PWP1, PWWP2A, PWWP2B, PWWP3A, PXDNL, PXK, PXMP2, PXMP4, PXN, PXT1, PXYLP1, PYCR1, PYCR2, PYCR3, PYGB, PYGL,
PYGM, PYGO1, PYGO2, PYM1, PYROXD1, PYROXD2, PYURF, QARS1, QKI, QNG1, QRFP, QRICH1, QSOX1, QTMAN, QTRT2, R3HCC1L, R3HDM1, R3HDM2, RAB10, RAB11A, RAB11B, RAB11FIP1, RAB11FIP2, RAB11FIP4, RAB11FIP5,
RAB13, RAB14, RAB15, RAB17, RAB18, RAB19, RAB1A, RAB20, RAB22A, RAB23, RAB25, RAB26, RAB27A, RAB27B, RAB28, RAB29, RAB2A, RAB30, RAB31, RAB32, RAB33B, RAB34, RAB36, RAB39A, RAB3A,
RAB3B, RAB3C, RAB3D, RAB3GAP2, RAB3IL1, RAB3IP, RAB40AL, RAB40C, RAB43, RAB4B, RAB5B, RAB5IF, RAB6A, RAB6B, RAB6C, RAB7A, RAB7B, RAB8A, RAB8B, RABAC1, RABEP1, RABEP2, RABEPK, RABGAP1, RABGAP1L,
RABGEF1, RABGGTA, RABGGTB, RABIF, RABL3, RABL6, RAC1, RAC3, RACGAP1, RACK1, RAD1, RAD17, RAD18, RAD21, RAD21L1, RAD23A, RAD23B, RAD50, RAD51, RAD51B, RAD51C, RAD51D, RAD52, RAD54B, RAD54L,
RAD9A, RAD9B, RADIL, RAE1, RAET1E, RAET1L, RAF1, RAG1, RAG2, RAI1, RAI14, RAI2, RALB, RALBP1, RALGAPA2, RALGAPB, RALGDS, RALGPS1, RALGPS2, RALY, RAN, RANBP1, RANBP10, RANBP17, RANBP2,
RANBP3, RANBP6, RANBP9, RANGAP1, RAP1B, RAP1GAP2, RAP2A, RAP2B, RAPGEF2, RAPGEF3, RAPGEF4, RAPGEF5, RAPGEF6, RAPGEFL1, RAPH1, RARA, RARG, RARS1, RASA1, RASA2, RASA3, RASAL1, RASAL2, RASD1, RASEF
